# TRIB2 (tribbles pseudokinase 2)

Organism: Homo sapiens
Source: KEA3, BioGRID 2021 library
Content: binding partners from BioGRID

Interacting proteins (24):
- APP (amyloid beta precursor protein)
- BDH2 (3-hydroxybutyrate dehydrogenase 2)
- BTRC (beta-transducin repeat containing E3 ubiquitin protein ligase)
- COP1 (COP1 E3 ubiquitin ligase)
- CUL1 (cullin 1)
- DET1 (DET1 partner of COP1 E3 ubiquitin ligase)
- EEF1G (eukaryotic translation elongation factor 1 gamma)
- GSTA4 (glutathione S-transferase alpha 4)
- HSPD1 (heat shock protein family D (Hsp60) member 1)
- ISCA1 (iron-sulfur cluster assembly 1)
- KCTD21 (potassium channel tetramerization domain containing 21)
- KIAA1217 (KIAA1217)
- PARVG (parvin gamma)
- POTEF (POTE ankyrin domain family member F)
- PRMT6 (protein arginine methyltransferase 6)
- RPS6KB1 (ribosomal protein S6 kinase B1)
- RPTOR (regulatory associated protein of MTOR complex 1)
- SLAMF7 (SLAM family member 7)
- SMURF1 (SMAD specific E3 ubiquitin protein ligase 1)
- STK40 (serine/threonine kinase 40)
- TFAP4 (transcription factor AP-4)
- TRIB1 (tribbles pseudokinase 1)
- UBE2E1 (ubiquitin conjugating enzyme E2 E1)
- UBQLN4 (ubiquilin 4)
